Term: alpha-methylacyl-CoA racemase deficiency
Species: Homo sapiens
Database: DISEASES (Jensen lab), knowledge channel; confidence from 1 to 5
Description: A peroxisomal disease that is characterized by retinitis pigmentosa resulting in progressive visual failure, learning difficulties, a peripheral neuropathy, and hypogonadism and that has material basis in homozygous mutation in the AMACR gene on chromosome 5p13.2-q11.1.
Identifier: DOID:0060602
Synonyms: AMACRD; AMACR Deficiency
Parent terms: is a lipid metabolism disorder; is a nervous system disease; is a peroxisomal disease

Genes annotated directly (1):
- AMACR (alpha-methylacyl-CoA racemase): confidence 5, MedlinePlus
